Organism: Homo sapiens
Source: miEAA, miRPathDB GO Biological process mature

microRNAs (1):
- hsa-miR-624-3p

microRNA set: mesenchymal cell proliferation involved in lung development
